# regulation of postsynaptic density protein 95 clustering

Organism: Bos taurus
Source: Gene Ontology annotations
Aspect: biological process
Evidence codes: ISS sequence or structural similarity

Any process that modulates the frequency, rate or extent of postsynaptic density protein 95 clustering.

Genes annotated directly (1):
- CRIPT (CXXC repeat containing interactor of PDZ3 domain): involved in, ISS

Identifier: GO:1902897
Synonyms: regulation of Dlg4 clustering; regulation of post-synaptic density protein 95 clustering; regulation of PSD-95 clustering
Parent terms: is a regulation of protein localization to membrane; is a regulation of postsynaptic density organization
Regulates: regulates postsynaptic density protein 95 clustering
